Organism: Xenopus tropicalis
Source: Gene Ontology annotations
Aspect: molecular function
Evidence codes: IBA biological aspect of ancestor; IEA electronic annotation

Genes annotated directly (2):
- nudt1 (nudix hydrolase 1): enables, IEA; IBA
- nudt15 (nudix hydrolase 15): enables, IEA

GO term: 8-oxo-7,8-dihydroguanosine triphosphate pyrophosphatase activity
Catalysis of the reaction: 8-oxo-7,8-dihydroguanosine triphosphate (8-oxo-GTP) + H2O = 8-oxo-7,8-dihydroguanosine diphosphate (8-oxo-GDP) + phosphate. 8-oxo-7,8-dihydroguanosine triphosphate (8-oxo-GTP) is the oxidised form of the free guanine nucleotide and can act as a potent mutagenic substrate for transcription.
Identifier: GO:0008413
Synonyms: 7,8-dihydro-8-oxoguanine-triphosphatase activity; 8-oxo-7,8-dihydroguanine triphosphatase activity; 8-oxo-7,8-dihydroguanosine triphosphatase activity; 8-oxo-GTPase activity
Parent terms: is a nucleoside triphosphate diphosphatase activity
